Organism: Homo sapiens
Source: Harmonizome dataset CTD Gene-Disease Associations (part 1 of 2)
Set type: disease
Association: gene-disease associations by manual literature curation
Measurement: association by literature curation

Genes (5630):
MIR638, MIR877, BCL2, NOTCH1, IGBP1, NSD2, TP63, RELA, ENO2, MIR15B, ZEB1, NFKB1, PHLPP1, MIR29A, SOD2, SOD1, MAPK8, CCL18, MIR320A, PHGDH, MIR185, CXCR4, MIR34C, MIR34B, APC,
MIR1915, EBF1, KRT5, MIR221, SLC40A1, KRT15, KRT14, KRT19, LIN28A, MIR99B, MMP9, JUN, CTNND2, NOS2, MYCN, EIF3I, HRAS, WNT5A, NRG1, MIR106A, CD34, MIR374B, TP53, SP1, RAC1,
LGALS3, BRCA1, TFRC, HMGN1, MIR205, MDM2, MIR191, TSC22D1, IRS1, CXCL8, MYD88, TNFAIP3, CAT, TGFB1, AKR1C1, TLX1, SLC16A1, MIR146A, MIR1469, MIR92B, NCF1, MITF, MUC1, ZEB2, AKR1C2,
MIR1246, AKR1C3, EPAS1, ACTG1, MIR30D, ALK, MIRLET7C, MIR200B, MIR190A, IL6, MIR1275, EGF, POR, LIN28B, IGF1R, IL7R, MYC, CCND1, SLC2A1, PIM1, MIR25, NQO1, CDKN1A, NFKBIA, CYP1A1,
HMOX1, NFE2L2, BAX, PCNA, AKT1, PTGS2, CASP3, CYP1B1, MAPK1, TNF, ICAM1, VEGFA, CASP9, CASP8, GSTM1, GSR, CCL2, GCLC, EGFR, MAPK3, MMP2, HIF1A, STAT3, CYP1A2, IL1B,
PARP1, FAS, GSTP1, FOS, GSTA1, FN1, ANXA2, TNFSF10, EGR1, IL10, GPX2, MT1A, BCL2L1, ALB, GPX1, HSPB1, DDIT3, TIMP1, ABCC1, IKBKB, TNFRSF10B, IFNG, CDKN1B, CXCL2, SERPINE1,
PPARG, H2AX, BIRC5, BIRC3, CDK1, CDH1, STAT1, CCNE1, GSK3B, CXCL1, GSTA4, CDKN2A, TYMS, CCNB1, COL1A1, MT2A, VCAM1, ABCC2, GCLM, TXNRD1, CDK4, IL1A, HSPA1A, FOSL1, GADD45A,
BID, IER3, HSPE1, ID2, CD44, IL4, APP, HSPA5, SPP1, CEBPA, CCL5, GDF15, PTTG1, ABCC3, PDIA3, MAPK14, CXCL10, LEP, CEBPB, MAPK9, FTH1, TRIB3, HPRT1, MGMT, CYP2E1,
ABCG2, GAPDH, HSPA9, MGST1, CALR, CD14, TIMP2, CLU, HSP90AA1, GSTA3, XIAP, GSN, CCND2, MKI67, CCNG1, ODC1, GSTA2, DUSP1, IL2, MMP1, KRAS, BTG2, SRXN1, CYCS, BAD,
ANXA1, ATF3, CSF2, VIM, CTSD, RAD51, STMN1, EIF4EBP1, CCNE2, CYBA, CCNA2, CHUK, TXN, CCN2, GADD45B, KEAP1, CD36, ATF4, TOP2A, DNMT1, IGF1, RAF1, IGFBP3, PMAIP1, XDH,
GSS, GPX3, LDHA, PHLDA1, TNFRSF1A, PRKCA, NDRG1, CASP7, AREG, THBS1, NUPR1, KRT18, ID3, PLAU, LMCD1, IGFBP1, BIRC2, FASN, ABCB1, G6PD, CTNNB1, APOE, HSPD1, SIRT1, PIK3R1,
NPM1, MSH2, MCL1, SQSTM1, CDH2, BAK1, HSP90B1, NOS3, ESR1, CXCL12, MIR21, CDKN2B, CRYAB, SGK1, SLC11A2, HMGCR, AQP3, PCK1, EPHX1, XBP1, CDK2, TPM1, ANXA5, IGFBP2, PLA2G2A,
SPHK1, IL12B, PRDX1, ENPP2, ID1, GADD45G, AHR, HMGB2, ATM, GJA1, G0S2, CAV1, KRT8, MTOR, CCNB2, IL1R2, SFRP2, AKR1B10, RPS6, RB1, IFRD1, NOX4, CCL20, NUSAP1, GSTM2,
CREB1, IL1RN, DDB2, EDN1, SRC, NCF2, HSPH1, CX3CL1, OGG1, COL18A1, MAP3K5, INSR, TIMP3, PRKCB, CP, APAF1, TAGLN, MAP2K3, GMNN, JUNB, FKBP5, UGCG, PPARA, AGT, PLAT,
TERT, DUSP6, GHR, CDC25B, LCN2, HGF, HMGCS1, GSTM3, LHB, BCL2L11, FYN, UGT1A1, UGT1A6, SPARC, G6PC1, CD59, LDLR, CCND3, SDC2, SREBF1, MMP3, IER2, GSTT1, MCM2, HSPA1B,
GSTO1, LMNA, BUB1, MCM4, GLUL, GPX4, PDCD4, MAP2K6, PRC1, PKM, FMO5, CDKN1C, MAD2L1, TNFRSF12A, CDC20, ENO1, APEX1, ADM, PON1, NEDD9, IL12A, CYBB, EREG, TLR4, TNC,
CHEK1, TLR2, HSF1, MAP2K2, SLC7A11, S100A10, ACTB, FGF2, ACSL1, PDK4, SLC3A2, FASLG, CFLAR, S100A11, KLF6, RRM2, ANGPTL4, CCN1, MPO, HDAC1, PHLDA2, MIF, CAPN2, FABP4, DAB2,
UBD, SHC1, FHIT, BACH1, ITGB4, ALDOA, IL11, PPP1R15A, NR3C1, ALDH1A1, EDNRB, INSIG1, SCD, TNFRSF21, ETS2, CRP, COL1A2, MAP2K1, ACO1, TGFBR2, NEK2, RASSF1, NRP1, LGALS8, NFIL3,
CLDN1, DPYD, PROCR, AURKA, DSC2, NET1, ZWINT, S100A8, HSP90AB1, ROCK1, SNCA, CBR1, PTP4A1, MT3, IL18, SULT1A1, PTEN, PTK2, AKR1B1, ATP1B1, ARNT, SERPINA3, OSMR, E2F1, CASP4,
GLRX, CD74, CTSB, DMBT1, ACTA2, APOB, NFKB2, UBC, LITAF, SOD3, EIF2A, PTGS1, PLK1, FBP1, SLC2A2, GPAT3, PDPK1, TF, LOX, TXNIP, S100A6, PML, EMP1, PDGFA, S100A9,
NR1I3, PPARGC1A, AFP, JUND, MT1X, CD9, TUBB6, CHEK2, HBEGF, CASP2, HSPA4, SLCO2B1, SKP2, MGP, ALDH2, HSPA8, HSD11B1, ATP2B1, ARG2, IL33R, CD86, ALPL, SOCS3, UBE2C, HSPA4L,
THBD, CKS2, GRB10, CDC25C, CASP6, GGT1, F2, GRN, MCM3, MMP13, TNS1, CCL11, F3, EEF1G, EPHX2, BBC3, BAG3, NR4A1, CDKN2C, INHBA, MMP14, POLA1, CLDN7, ITGA6, PIR,
ALAS1, KPNA2, KIF23, PLD1, FST, CXCL9, FABP3, TGFA, ACO2, CCL3, RSAD2, GPT, MSH6, BMP2, FGFR2, ASNS, TMSB10, TALDO1, PROC, SQLE, GPC1, GPAM, DDIT4, CFH, INHBB,
PRDX2, WEE1, IGFBP5, CCL7, NR1I2, HIPK2, DCK, STAR, ASS1, RPS6KB1, CREBBP, ENDOG, SMAD2, CKB, HERPUD1, PECAM1, PLCB1, CES2, BECN1, CREM, HNRNPA2B1, SLC2A4, KLF5, ADAMTS1, H3-4,
TP53INP1, SELENOP, TSC22D3, TH, TAT, ATF2, TNFRSF1B, ATP6V1A, LY6E, HAMP, IGFBP4, TMPO, ATF6, GJB2, HAL, ENO3, TSLP, TNFRSF11A, FGF1, MAFF, SELE, ANXA6, RRM2B, SAA3P, IL5,
EZR, BDNF, ABCC4, FGA, PRDX6, CDCA3, PRMT1, CSRP2, MTF1, MCM6, ALCAM, EIF2AK3, SULF1, TRIB2, BAAT, UGP2, GOT1, VCL, PLAUR, DUSP4, DAPK1, RBP1, JAG1, HADH, MMP12,
RHOB, ESR2, MT1G, CCL4, TAP1, SLC27A2, MCM7, RACGAP1, CLDN4, ABCA1, CTTN, PLAAT3, AQP1, DNAJB4, FLT1, BRCA2, CKAP2, RAD51AP1, LBP, ASPM, HMGCS2, FABP1, SP3, DHRS3, MT1E,
SNAI2, SFN, PON2, TPI1, COL6A2, DFFA, FOXO3, SERPINB2, FGG, KIF20A, KIF11, UCP2, DHFR, CDC27, IGF2, PLTP, MALAT1, HMGA2, CDKN3, IRF1, RPL23, SOX4, IFIT1, MAPKAPK2, SERPINF1,
SLC39A8, S100P, ADD3, EPCAM, DGAT2, CXCL3, APLP2, DIABLO, PLK2, AIFM1, CYP3A4, STIP1, GSTZ1, ZMAT3, COL3A1, BCL6, KRT17, STEAP1, FETUB, CASP1, ME1, RAN, KLF4, PCK2, CHI3L1,
RPS27L, H1-2, S1PR1, CYP11A1, ORM1, ERCC1, MMP7, UCP1, TOP1, IL13, MYBL1, CDC6, COL6A1, KPNB1, CHORDC1, HSD17B2, ATP2A2, ACACB, RPL6, CENPE, ACAA2, GSTM5, CBS, PTGR1, CDH13,
B2M, BDH1, BGN, CYP17A1, SERPINC1, PLPP3, FOSL2, DUSP5, PLG, LIG1, POLE2, ATF5, SPTAN1, ERCC5, PDLIM7, GC, BHMT, DNAJA4, HPGD, FDPS, BIK, TNFRSF11B, ERBB2, KIT, MET,
USP18, ACOX2, AS3MT, ECI1, ZFP36, MAP1LC3B, A2M, FUBP1, SESN2, VNN1, DUT, VCAN, CALD1, ITIH3, GJB1, DNMT3A, DNAJB1, CYB5A, NOP56, RABGAP1L, PTPRG, SACS, RPL17, PXDN, CTSH,
PTGIS, IGFBP7, CCN5, PA2G4, TK1, POU5F1, PTX3, ADIPOQ, P2RX4, GULP1, NQO2, P4HA1, SLC7A5, PGD, MTHFD2, RND3, PROM1, DNAJC9, ATP5F1B, TLR3, MAPK6, NREP, SLC29A1, ATP5F1A, BMP4,
BUB1B, AR, FDFT1, SPAG5, FBLN1, CCR7, MAPK11, PERP, IL1R1, CFD, SLC38A2, FGF7, F5, GBP2, VLDLR, TRAF1, ANLN, LPL, ANXA3, CCNG2, SERPINA6, EIF3A, SESN1, DICER1, TMT1A,
PPID, SMTN, MAP3K4, TENT5C, PEBP1, RARB, THRSP, EDNRA, STEAP4, E2F3, ENC1, PSMB4, TGFB2, HSPB8, EFNA1, DAD1, TGM1, ACADL, CDK6, RELB, DES, LY96, GFAP, SOX18, PTMS,
THBS2, NFIC, CFB, NME1, TFR2, MAP2K4, BHLHE40, SLC6A6, MCCC1, IARS1, ETFB, IFITM3, HBB, PLIN2, UHRF1, CENPF, SYNCRIP, TPX2, TRIP13, ARG1, BNIP3, NFKBIB, STC2, AGXT, HNMT,
ETV5, MBL2, PLA2G4A, NEDD4L, NR2F2, PDGFRA, UGDH, C1S, PRKCE, CITED2, ITPR1, TFF1, NT5DC2, FSTL1, OSGIN1, GSTK1, BDH2, DYNC1H1, UCK2, BMI1, LGALS1, RXRA, KDR, CDCA8, DDAH1,
XPA, COL6A3, ABL1, EP300, TP53I3, CTNNA1, PDLIM1, ARPC4, TRIM24, DKK1, EIF2S1, DIO2, TGFBI, PTK2B, LEPR, PHLDA3, RRAD, ACHE, CNN1, CNN3, VTN, FOXQ1, PTN, IRS2, LDHB,
COL4A1, GATA3, PPIA, CYB5R3, PGK1, ITGB3BP, ARHGEF3, RPL10A, MAP3K14, MYLK, SAT1, JAK2, NCAPG2, MRPL49, ANXA8, RAMP1, PI4K2B, IDI1, MBP, AURKB, EGLN3, ECT2, TTK, EEF1A1, P4HB,
SCARB1, GCH1, F2R, MB, IHH, PTPN6, ZFP36L2, CROT, TPMT, ADAMTS5, ESM1, OLR1, ACAT1, MARCKS, CDC42, GABPB2, PLLP, SP100, MUC5AC, YWHAZ, GSTM4, NDRG2, FSHB, AIF1, OLFML3,
PAFAH1B1, ASPH, NGF, MEST, PZP, SPINK1, CTH, ALDH3A1, DCN, HSD17B4, JAK1, AKAP12, HELLS, CKM, SLC2A5, MELK, ABCB4, ALAD, PTGES, GPC4, PLEKHO1, PTP4A3, EEF1A2, BSCL2, PTGFR,
RRAS, CDH3, NTRK3, TSPAN8, RRS1, DNAJA1, FABP5, MTUS1, CAPG, PLK4, FDXR, ADK, CXCL11, PROS1, ALOX5AP, E2F8, GLS, EGR2, RIF1, DAXX, HEPH, GLS2, RSRP1, NPR3, COQ8A,
ASF1B, MATK, COL4A3, SMOC1, NDUFV1, ZFAND2A, ACOT1, ISG15, MAF, ABCG5, CYP3A5, APOA1, SNAI1, CYP26A1, CXCL5, EIF5, MVD, ACP5, TSPO, LTA, GUCY1B1, NOLC1, INMT, BBOX1, RGCC,
LRRFIP1, ERCC6L, NKD2, NUBPL, KLF9, GCK, SH3BGRL, PBK, PTPN1, STK17A, IGF2R, ERCC4, TCP1, MAOA, CYP2B6, RIOK3, TRAP1, HDC, EHHADH, PC, ERCC2, MCAM, SULF2, PSRC1, MX1,
WNT2, SYNPO, KRT6A, GARS1, FIGNL1, TGFBR3, PTCH1, CPE, TSC2, ANGPT1, NDC80, FBXO32, LIF, CCR2, UGT1A7, CKS1B, ADAM17, AHRR, AGRN, ASAH1, EPS8, ATR, TUBB2A, MYBBP1A, RGS2,
TNFSF11, CDC73, MAP3K1, SLC1A1, COL5A1, SLC39A14, HTRA1, NFIX, WWOX, DLG1, TPM2, RBBP6, SRSF5, XRCC1, SOX9, COL14A1, CDK2AP2, MATN2, ARHGAP5, CD70, SH3BP5, LY6D, SEC62, ITGA2, FTL,
PAH, MFGE8, AXL, DNAJB9, NOL3, MME, RGS1, MSMO1, DHCR7, BCL3, RELN, UPF2, KIF1B, RBM4, TFPI, ABCC5, RPA3, EDA2R, STOM, RFC5, CAV2, KIF22, ATP5MC1, SUCLG1, TXN2,
GPNMB, SLC20A1, HSPA2, EEF2, C3, LRP1, GPD2, PCDH7, ANKRD12, LBR, CCN4, AASS, RBPMS, SRGN, MTF2, NR1D1, IKBKG, MMP10, MCM10, ALDOB, NFIB, FMO1, WFDC2, AMACR, MRC1,
TP73, MTSS1, STAT2, TGFBR1, IFI6, PRICKLE1, ANXA10, FAM107A, MAPK7, HMGB1, YWHAE, MAT1A, DGAT1, CENPA, SPC25, SLC30A1, KLF10, MASTL, PAK6, DCXR, ENTPD5, RHOC, GBE1, FHL2, CASP12,
FOSB, NR4A2, S100B, S100A13, BRD2, ATXN1, TM4SF4, GOLGA4, MYOF, DST, PLS3, GFRA1, PIGA, EIF4A1, GAS1, CTSL, OAT, ITGAV, PDK1, PSAT1, LPIN1, CYP7A1, OS9, CERT1, BCO2,
ADH6, LUC7L2, MIR222, STAM, RPS20, SLC47A1, HHIP, CENPK, PIGR, ACP3, NGEF, RAB30, FEN1, SDHA, C1QB, F7, DNAJC3, SLC1A5, SLC25A25, SELENOW, IVNS1ABP, LAMA5, MCM5, MEF2C, TGIF1,
CHKA, CDH11, H3-3B, IFITM1, IFIT2, NSDHL, IFITM2, MBD1, DLK1, BST2, ERC2, QPRT, CCNA1, APOC3, MGST3, ACTA1, RPSA, TJP1, TNFAIP6, XRCC3, PPL, TNFAIP2, C8G, MIR27B, PRNP,
CSTB, PER1, LHCGR, AEN, SPTLC2, DHRS7, CRYL1, LMAN1, DHCR24, CCR6, DDC, RBM3, ELF3, VDR, TNFRSF10A, UNG, UGT2B7, GAS2L3, KLF2, RBP4, CEP57, IGFBP6, FABP6, PRL, BTC,
KITLG, ZCCHC2, SFPQ, PIP5K1B, CD2AP, ECM1, CLCA1, SYNJ2, F11R, SFRP1, CHAT, ACAT2, SHCBP1, TOB1, DLD, FKBP4, PDGFRB, CERS4, NOC3L, ERRFI1, SLC12A2, GALNT7, MPRIP, TBL1X, PSMB3,
HSD17B3, TRADD, TUBB, BARD1, LUM, PDZK1, ISG20, IL7, TFF3, RNASEH2A, MAP4, SIAH2, PRKD3, GRINA, PLP2, SDCBP, GULOP, LMO7, GSTA5, CYP24A1, CEBPD, S100A4, CTSS, RRM1, HMMR,
PDGFB, SDF2L1, XPC, CLK1, WARS1, NUF2, TFDP1, POLB, KYNU, PGF, MRPS6, ADAM8, RECK, ABHD2, SULT1C2, SET, HPCAL1, NFE2L1, RPN2, BTG1, AKR7A3, ELOVL6, TOB2, TRIM22, RECQL,
CIT, DSG2, CD40, COMT, BAG1, NRAS, CES3, PTPRF, FOXO1, RASA2, B4GALNT1, SEC14L4, PDIA4, ABCC6, CDC34, HFE, CBX5, COTL1, DLC1, HSDL2, PSMB9, PVR, CDT1, SMAD7, CIDEA,
DIO1, TIPARP, MLH1, PRKCZ, SAA1, CLYBL, DARS1, NDUFA13, DNAJC2, SASH1, NAT1, OCLN, ITGB1, RAD50, GSDME, RPS27, RPL7, BIN1, RHOU, COL7A1, RPL10, DDX17, GEM, SFTPB, HSD11B2,
SMAD3, NR1H3, TP53BP2, RHOA, HSD17B7, BMAL1, PAPSS2, IL23A, CA3, SLC6A8, MVP, SLC25A4, RBM24, MRAP, MALT1, CRIM1, EHBP1, VASN, SLC7A7, GPRC5A, TWIST1, MDM4, HBA1, RAB14, DDIT4L,
PTPRK, VEGFC, KNG1, PNP, FMO3, SLC22A1, PTHLH, CD68, TPM3, GCNT2, PCSK6, GSK3A, MAP4K4, GPT2, SPSB1, FLRT2, FXR1, LRPAP1, MST1, PALS2, CRYAA, BMP5, ACACA, CHST3, EPHB6,
MNAT1, ALAS2, MGST2, RFC3, SERPINE2, ACE, TGM2, IFI30, MT1H, CHPT1, LAPTM5, ARHGDIB, GM2A, GDNF, IL24, ECE1, MAPK10, ERP29, AMPD3, SMAD4, ARRDC3, LTB, SKA1, MFN1, KLHL21,
POLR1B, TIMM9, IL17A, FGFR1, ACTN1, SERINC3, CEBPG, PLOD2, FLNB, KAT2B, ECHS1, TOP2B, IVD, EIF5A, RTN4, ACOT2, RNASE4, IDE, LIFR, MYH9, WNT1, VARS2, HNRNPM, TIMM8A, PKN2,
FIGN, INHBE, KLHL24, BEX3, HLA-C, PRDM2, JAG2, DEFB1, GRB14, H19, IL1RAP, FZD2, PSMB10, ARL6IP5, APLN, IDH1, SERPINH1, MAP3K6, DBP, CCR1, CEACAM1, ECH1, GUSB, VDAC1, APOL3,
MIR375, PRKCD, ZNF552, UGT1A9, NBN, MT1F, SPON1, GRPEL1, EIF4G1, RAD23B, DYRK3, FEM1B, LRRC8D, DMTF1, MAPKAPK3, MAP3K12, PCCA, TFF2, RAD18, UPP1, IDH2, AGTR1, DECR1, DPP4, ISYNA1,
SLCO2A1, H2AZ1, TRAF6, CEP55, DIO3, WSB1, TES, PTPRD, FAH, SORL1, ZBTB20, HPSE, CDO1, BLVRB, LAMC2, EXO1, PARD3, CALCRL, DEK, XPO1, ABCA5, ASGR1, ADRM1, RPL32, KLF12,
CYP19A1, CKMT2, FGFR1OP2, OLFML1, TRRAP, MT1M, RANBP2, RGS20, SP110, PCSK5, SPDL1, FLNA, BAMBI, EGLN1, CCT2, ENPP1, KL, SELENOF, HOGA1, PALS1, GTF2E2, PROZ, RGS16, RORA, CANX,
TBX3, PLAC8, F12, ABHD5, TRAF3, ZWILCH, MACF1, KRT23, PLEC, TARS1, PAK3, CUL3, HEBP2, MGLL, SLC4A4, CDCA5, RFC4, BCL2L2, AHSG, MAFK, PNRC1, SIK1, SOX2, RAB31, CYP7B1,
ETS1, BRAF, NES, ACSL3, CAPN1, ITGAE, NTN4, EYA4, EXOC6, DNER, DDX3Y, SND1, CD24, FUS, KIF15, SLC37A4, RPS6KA1, KIF20B, PSMC2, SORT1, ESPL1, ZBTB16, TDG, KNTC1, PSMA7,
SLC22A5, CENPU, LGALS2, TIPIN, TAF1D, XAF1, YARS1, PAK2, MYO6, NRIP1, GATA6, ATP1A1, KDM5D, ANKMY2, PLSCR1, ANKRD1, PDE4DIP, H1-0, SHPRH, TYMP, ATRX, PRDX3, ABLIM1, N4BP2L1, KCTD12,
SOS1, UBE2L3, MYL2, H1-10, PRKCI, CCR4, PROX1, TCEAL9, BUB3, PNPO, EEA1, S100A3, NKTR, EMILIN2, GNMT, LAMB3, BTG3, YWHAG, NCAPH, NCOR2, RGN, JMJD6, NAV2, WWTR1, NRTN,
SQOR, HNF4A, SLC67A1, SUCLG2, GTSE1, FOXP1, LAMP2, RBBP4, ACSL5, GPHN, HES1, ADORA2A, SLC1A2, PRKDC, TKT, CBR3, CFL1, GOLGA8A, PHF20, LOXL4, PIEZO1, CLEC3B, FAT1, DCLK1, P2RX7,
CPS1, PSMB7, NCOA4, COX6A2, PLAA, APOH, CAVIN2, LSR, PKP2, FGL1, ENPP3, ORC1, SAA2, SDC4, CCR5, SMAD1, COL5A2, HADHB, ADSS2, ALG2, THYN1, MYADM, REEP3, USPL1, MUM1,
MYL6, KIF2C, HYAL1, LIPC, COPE, SCAMP5, EPO, CPT1A, EFHD1, ANP32E, H4C3, SLC19A2, CRELD2, SNX10, EIF2S2, PSIP1, HES6, IRF6, BLNK, PNPLA3, RARA, FOXA2, UGT1A8, CCDC28B, AGPAT1,
SMG1, BLOC1S2, PDIA2, USP14, UBE2L6, ATP5IF1, MMD, MMUT, TTN, SEMA3C, GBP1, SULT1E1, FADS1, ART3, RHBDF1, NXF1, SNTG2, PCOLCE2, PLEKHA5, NEBL, LPAR1, SMOX, NCAPG, UBE2T, SELENBP1,
FANCG, PRIM2, RAPGEF4, ACADM, ITIH4, FBLN2, CBLB, TCF7L2, PPBP, BMF, STK17B, RPS7, MYO5A, TNFSF9, PSMC5, TUBA1A, AKT2, EIF4E, FASTKD1, PBLD, TCEA3, KMO, RHBDF2, NFE2, BORA,
SLC44A4, ACP1, SRPK1, AHCYL1, GPC6, CCL27, MGAT3, CLTRN, FMNL2, CDC16, SCD5, HTATIP2, PLK3, FGFR4, TFPI2, DUSP10, CPT1B, ALDOC, PSMB6, UNC5B, NR2F6, ENG, EIF4G2, COL8A1, RPS3,
ATP7B, CDC25A, RND1, NAP1L1, NFAT5, CGA, SLC22A4, ZFP36L1, CD58, SEL1L, PLCG2, CSPG4, ABHD1, FGF13, TUSC3, RBM5, PEMT, STAU2, RPS14, USP3, ITGA3, PPIB, TGFB1I1, CBL, LRG1,
CYP2F1, ST3GAL1, ST3GAL5, BCL2A1, DLGAP5, BMP6, AHNAK, SLC1A4, SETMAR, UBASH3B, PELI2, USP47, GSTT2, CALU, CH25H, EIF3B, ACADS, CRIP2, HTRA2, GLIPR1, MKNK2, CMBL, TBL1XR1, HMOX2, AK4,
TPM4, CRAT, NUP210, KRT4, NEK4, SLC26A1, PALM2AKAP2, NTHL1, FRMD6, ZNF608, PSMB5, XRCC5, LYN, PKLR, PER2, NFKBIE, CDCA7, QSOX1, CCNC, ANK3, CSNK2A2, H2BC21, TIMELESS, TM4SF1, HAO2,
WDR19, CLP1, LDLRAD4, REEP1, SEC61G, FRAS1, U2AF1, MRPL33, GCNT3, MEIS2, ABCB6, PTPN21, MSRA, PKIA, CAMK2A, FGF18, FGF12, PMS2, UPF3B, COL15A1, TMEM140, SMURF2, DMGDH, PMP22, USP7,
NAT2, SULT2A1, MAP3K8, PGAM1, HMGA1, COX4I1, SORBS1, NID1, CXADR, DKC1, AGR2, SHMT2, SLIT2, DNAJA2, TTC3, DBN1, CAD, RPLP0, PRKAA1, LTF, ADIPOR2, KRT10, GPD1, ME3, CPM,
NPAS2, TUBB4B, DEPDC1B, ENAH, NFE2L3, NDUFS3, COX7A1, LTBP4, LACTB2, FRMD4B, AZIN1, EMP3, KRT7, CHAF1B, RRAS2, LSP1, NR0B2, IL15, FGF21, IFIT3, SEC14L3, PRUNE1, OSBPL10, EXOC4, FERMT1,
RUNDC3B, MYL11, BOK, CISH, EGR3, SHMT1, PSMA5, PRODH, ATP1B3, H2AC6, RETSAT, GDA, PDE4D, MYH7, PAQR9, BAIAP2L1, BAG2, CD81, ITIH2, ZFAND5, MSI2, ACVRL1, FGD4, TIMM17A, GPM6A,
SF3B1, FAM13A, PPARD, SELP, FADD, WNT4, AQP4, MAFB, PSMD12, CEL, SIRPA, SERPIND1, CD8A, VKORC1, FANCD2, PPP1R10, RPL13, F8, GTF2H4, MRPL16, ASH1L, PSPC1, MYRIP, PHB1, NMNAT1,
NOL8, AFM, BYSL, TIMM10, RAB3C, SHROOM3, NFYA, CTSE, STBD1, CYP4B1, SDC1, HGD, TENT5A, CES1, TOR3A, RAI14, TTR, SELENOM, PDK2, VHL, LOXL2, SPON2, IRF9, PPP3CA, ZNF385B,
HAUS3, CD40LG, CNIH3, TGFB3, UGT1A3, MRPL12, EIF3C, BTF3, TAX1BP3, MCF2L, SMPDL3A, ATP6AP2, CXCL16, SRPK2, PEA15, TMSB4X, SMC4, ATP8B1, MX2, CSRP3, LAMA3, NFKBIZ, NRF1, LCAT, APBB1IP,
HDAC7, LRATD2, MIS18A, RPL36, SPRR1B, AIF1L, HABP2, AKAP8, GUK1, REG3G, BICD2, MRPL4, ARHGAP17, TMEM47, COMMD3, MAPT, RUNX2, FADS2, AGER, FOXM1, DMD, AOX1, CFI, RACK1, DNAJB6,
TNFAIP8, ANGPT2, E2F2, SMC2, FMO2, EAF2, YBX3, POLD4, CAV3, RALA, LYPLA1, GPR137B, LHFPL6, GJA4, RHOBTB1, STIL, YAP1, FGB, PDE4B, GATM, FKBP11, KIFC1, GLO1, CCL17, CCL22,
SLC7A2, SOX17, POLD1, TUBA4A, DSE, GNG4, HSF2, HSPBAP1, POLR1H, PLIN5, INHBC, SH3PXD2A, TLCD4, TNNC2, BCL2L15, CMSS1, PGR, CADPS2, SORBS2, SHANK2, VSNL1, HNRNPAB, NECTIN3, COX6A1, FLOT1,
MYL1, FNDC3B, UTRN, SRSF7, RPL15, NUP58, C2, IL2RA, APOA4, MAP1B, APOC1, CSNK1A1, LGALS3BP, TST, TCF19, TRAF2, USP2, NEFM, TCF4, OIP5, AADAT, EEF1D, HILPDA, WDHD1, CPQ,
FZD5, TANK, AGPAT3, NUDT1, ZYX, ORM2, AMMECR1, MRPL13, ITM2C, PRSS8, PLXNC1, LIG4, C4BPA, PLAAT4, POLK, SPR, MAD1L1, BIRC6, ASB13, ADAMTS2, GOLGA2, CUL5, C5, SMC6, STRN3,
MYL9, ELK1, TUBB3, CFTR, ANXA4, AOC1, NINJ1, IRAK1, PAICS, SRM, TMEM97, DIAPH2, PWP1, TRIM47, MAP7D1, SLC25A19, MRPL34, UBA52, DLX2, PLA2G12A, PRKD1, CMPK2, TIMM10B, RIGI, FTCD,
CYLD, P4HA2, ALDH4A1, CDC7, TOPBP1, PSPH, NAMPT, SLC10A1, MAP2, LMNB1, PFKFB3, NTS, ART4, SLC66A3, GNA11, CELSR1, PPP6R2, HRG, WWC1, MID1, TM6SF1, PHLDB2, ADI1, PSMB8, EPHA2,
ITGB5, PAWR, CD63, FBXO5, CSRP1, AKAP9, MYH10, BNIP3L, JPT1, SH3KBP1, THRA, PDGFC, DACT1, UBE2D3, PTBP1, CA2, MTHFD1L, NUDT7, PRKAB1, TRIM16, KDM3A, CLGN, DTYMK, PPP2R2A, ETFDH,
PSMA4, NUCB2, HSPA6, CRADD, IMPACT, CLPX, PCF11, RUFY3, MPP7, PSCA, WLS, ACIN1, SBNO1, HNF1B, PRRC2C, CHST6, RAB40C, CRYBG2, SLC25A28, EXOC8, FMN1, AGMAT, CYFIP2, NRCAM, VAV3,
ACY1, LTA4H, CSF2RB, DMAC2L, PDCD5, FZD4, EI24, MANF, AZGP1, RHOQ, SLCO3A1, PCOLCE, PTPRO, CGREF1, PDIA6, CAMK2B, PRSS23, ERBB3, OGDH, GPER1, CSNK2A1, HAS2, POSTN, C1QA, SLC2A3,
XRCC6, ADAM9, RPL3, FBXO30, RORC, SCPEP1, NNMT, NABP1, DPYSL4, TRPV6, OLFM1, LTBP1, VAT1, NCAPD2, EIF4B, TNKS2, C8A, BRWD1, SMYD3, RPRM, BMP2K, RTP4, UBA7, UBE2K, TAOK1,
SCARA5, NDUFS2, APOBEC1, RPS27A, APH1B, ABCG1, ACOX1, AKR1A1, KLK3, MIR27A, HNRNPA1, LIN7A, WWC2, RABAC1, EMP2, ATAD2, CAVIN3, SKAP2, IREB2, LAMP3, TRAF4, RPL31, CACYBP, NUDCD2, SYNGR3,
ETNK2, DDR1, CDKN2D, ANKRD29, TANC2, TRHDE, SEMA3F, ESRP2, PPP1R16B, TMPRSS6, VGLL4, ZIC2, SLC25A20, ID4, PPP2CA, HAGH, ADCY2, DIAPH3, AUTS2, MT1L, ATOX1, LGALS4, RHPN2, DOCK4, HSD3B7,
RRAGD, MLPH, IDS, OPLAH, RIPK2, LGMN, HNRNPU, PINK1, IFI44, HDAC5, ASL, GYS2, CA12, ETFA, SFXN1, PSMC6, PON3, E2F7, DTL, CD4, UQCRC2, FCGR2A, CALM1, GRIA3, HOMER1,
NUCLEOLIN, ALOX5, NR5A2, PPP1R12A, MAFG, MYBL2, SLPI, PNPLA2, H6PD, LRAT, DSP, ERCC3, GNA13, PALMD, EXOSC4, PIN1, PIK3R2, HLA-DMA, IL32, EEF1B2, ITIH5, SURF4, JCHAIN, MPG, CPB2,
SGO2, RFTN1, PNISR, ARPC1B, ROBO1, SERBP1, DUSP8, CADM1, MIR214, ACSM5, XPOT, TERF1, FAU, WBP1L, SMC5, USP4, CSF1, ATP7A, SORD, BCAT1, ARHGDIA, SOCS1, NPC1, RIPK1, NAT8,
GCHFR, SYNE1, HSD17B12, FZD7, IFI27, MAP3K7, TPP1, DBF4, CSNK1D, SCARB2, UQCRC1, NDUFS1, MASP1, NAP1L3, SMG5, PARD3B, PGLYRP2, TRMT11, ZNF79, TMTC2, AQP11, THNSL2, PPP2R1B, ABCD2, CAPZB,
EPS15, CREB5, TENM3, CDK16, ADAMTS4, SLC35D1, CIDEB, GRHPR, MPDZ, FAIM, ABAT, PFKP, LZTFL1, HLA-B, CRISPLD2, HSD17B6, PFKM, GRK5, PBX1, PSMC3, IRAK2, PABPC1, MT-CO2, MRPL15, VNN3P,
PKP3, QTRT1, DERA, ZMYM2, TRIB1, PDK3, NMI, SH3GLB1, DAB1, PCP4, SRRM2, INPP5A, IDH3B, PLXNB2, PLXDC2, SACK1D, TIMM23, DEDD2, SEC63, PPP1R3C, REL, OPTN, UBB, HIGD1A, FBN2,
KCNJ2, ENPEP, BCAR3, SRD5A1, CIRBP, HADHA, ACSL4, ITGAX, C4B, COX5B, TRIM2, SLC13A3, INCENP, CHAF1A, MRE11, NIBAN1, KCNQ1, MACROD1, FOXF2, TUBA1C, VAV2, PLD3, SRSF10, CHCHD10, PPP1R14C,
SERPINA4, WDR47, ROR1, GALNT10, SDHC, VPS36, JAM2, MAP4K5, IRX3, ITIH1, TP53TG1, RNF4, ANKRD11, SERPINF2, FCGRT, DRAM1, CLCC1, SCAPER, RCHY1, RCBTB1, UQCRFS1, RNF13, SUMO2, AMY2A, MRPL30,
TTC7B, HSPA12A, TSPAN1, CXCR2, CYP4F11, HES4, ZZZ3, KCNN2, RAD51C, HNRNPH1, DPYSL2, RAC2, IL2RB, BSG, SLC25A10, PPM1D, PALLD, METAP2, ACLY, OPA1, MTARC1, GCGR, HDGF, RAP1GAP, CYP2R1,
KCNK5, NHERF2, EXOSC8, LRIG1, UROD, FXYD1, SLC23A1, PDLIM3, PTPRJ, WNT11, AGL, FARP1, MC1R, PLA2G7, ANP32A, CAST, PRDX4, GLA, BLM, FAHD1, TCIRG1, EVA1A, TM9SF2, PHYHD1, CEP70,
STARD5, USP32, MICB, SETD4, HACD4, NDUFB7, RBM38, TP53INP2, SPEN, CUTC, ATP11A, LIPH, NEK1, RBM47, IKBIP, MAOB, SPTBN1, SYT1, XRCC4, IBSP, RBM25, AARS1, CSRNP1, CAMK2G, MIR34A,
PMM1, DDX6, PUS1, PLA2G1B, IRX5, BCAT2, PLPP2, MLEC, PDLIM5, DCBLD2, PCYOX1, FUCA1, AKAP13, CARD10, TGOLN2, RHOBTB3, RTKN, MYOG, RAB3B, GIPC2, CAVIN1, NEFH, TSHB, UGT1A10, EPOR,
PSMD1, HDAC2, PRKACA, MED1, IVL, C9, DOHH, NEMF, CAPN15, TPD52L1, ROCK2, TXNL1, SLC34A2, SLC27A1, VCP, TPD52, UMPS, AMBP, TUBB2B, CYP2S1, SPRY2, SULT1B1, MIR200C, RSRC1, LSM4,
EED, TP53I11, UBL3, FBXL5, KANK4, ERP27, RBKS, LONP2, TTPAL, GOLIM4, MLF2, NDUFA9, NRAP, KRT20, E2F4, LRP11, UTP20, STK24, MIS18BP1, GINS4, PNLIPRP1, PITPNC1, RFC2, LIMCH1, HDAC6,
GALK1, ALDH1L2, CDC14B, ARL4C, GALNT1, SLIT3, CENPM, PRPS1, TUFT1, TJP3, TRA2A, H2BC5, RPL13A, NRN1, KLF13, ACOT4, NARS1, TSPAN7, CTSK, DBI, BMP7, HEXB, ADA, GATA4, CIDEC,
JUP, IER5, SRSF2, GINS2, TIA1, F10, FCGR2B, MRPL44, SERPINB1, CRABP1, SLC25A30, EPHA1, KRT13, PIAS1, ANK2, KALRN, RPS15A, ST14, C1QC, SLC2A9, VWF, CHAC1, CST3, OGT, IGFALS,
RPS19, MDK, NOTCH4, MAGOH, SIL1, TNFRSF10D, CLN3, ABCA3, SMURF1, PNRC2, EIF2B3, HNF4G, TLE2, CELA2A, ELOA, TRIP10, TRIM38, NPPB, PTGDS, TNNT2, SLK, ERCC6, CTSO, ITGB8, LRP5

Gene set: Cell Transformation, Neoplastic
Link: http://ctdbase.org/detail.go?type=disease&acc=MESH:D002471
